Organism: Mus musculus
Source: miEAA, miRWalk Organs mature

microRNAs (4):
- mmu-miR-140-5p
- mmu-miR-363-3p
- mmu-miR-137-3p
- mmu-miR-153-3p

microRNA set: Limb Buds
